Taf1 (TATA-box binding protein associated factor 1)
Mus musculus, ChIP-Atlas target genes

Method: ChIP-seq peaks within 1 kb of the transcription start site, averaged over public experiments; at most 1,000 genes are listed

Genes ranked by mean peak score (1000):
Rpl26, Snrpb, Taf5, Rpl5, Rps10, Mcu, Sf3b3, Cog4, Rpl17, Rps15, Rps3, Rpl11, Rps6, Rps3a1, Rpl18a, Pcif1, Dynlt2a2, Dynlt2a3, Rpl7l1, Tcte3, Ermardl1, Anp32e, Rps17, Rpl6, Rpl31,
Prrc2a, Ermardl2, Rpl27, Eef2, Rpl32, Rpl29, Rpl15, Nkiras1, Taf1d, Bkgd, Zfp512, Erdr1x, Rpl9, Lias, Rps14, Sub1, Rpl37a, Rps7, Rpl34-ps1, Rpl34, Tank, Dhx9, Lrp6, Rpl13, Rpl23,
Rpl8, Pole4, Cct4, Nsfl1c, Rps8, Rps4x, Rps24, Rpl7a, Med22, Sphk2, Rpl18, Rpl10a, Tango6, Rpl35a, Iqcg, Rps23, Fus, Slc9a1, Srfbp1, Mtf2, Epc1, Rack1, Mrps7, Gga3, Cdc5l,
Hnrnpc, Rps15a, Topors, Tzmp1, Usp21, Sin3b, Raly, Rps13, Pradc1, Cct7, Gadd45gip1, Nmt1, Tomm20, Dzip3, Cip2a, Rpsa, Oaz1, Rpl12, Lrsam1, Hnrnpm, Etaa1, Oga, Nop58, Tbc1d14, Ints14,
Fam204a, Med1, Krr1, Cks2, Pbld2, Hnrnph3, Puf60, Trap1, Rpl37, Rps19, Taf4, Zkscan1, Atp13a1, Rpl24, Naca, Rabep1, Rps20, Dnaja3, Rps27a, Clhc1, Nus1, Rpl27a, Agk, Selenot, Psmb2,
Ube3b, Kctd10, Rpl21, Tmed9, Wbp11, BC049715, Kat8, Fam133b, Ywhae, Rps21, Rsrc2, Kntc1, Rnps1, Ube2l3, Uhmk1, Eef1g, Spg11, Tdp2, Acot13, Sec62, Wdr43, Dtd2, Rpl36, Anapc1, Ddx39b,
Rps28, Ndufa7, Snw1, Mrpl9, Rpl38, Otub1, Haus1, Chek1, Apc, Cdk5rap1, Ctnnb1, Necap1, Ccm2, Utp14b, Acsl3, Adpgk, Gtf2a2, Tra2b, Rplp2, Hemk2, Zwilch, Rpl4, Rnf220, Nploc4, Mrps35,
Nfyc, Sugct, Mplkip, Rbm14, Gm21992, Nfu1, Rpl22l1, Atp5f1a, Ppp2r2a, Eef1e1, Rpf1, Pum1, Cse1l, Smg5, Dnajc11, Rps29, Taf3, Atxn7l2, Atp5f1b, Kat7, Aars2, Chrac1, Taf6, Cnpy4, Ndufa6,
Bcl2l13, Ncapg, Yeats4, Slirp, Rbx1, Nrp, Alkbh1, Trit1, Eif3d, Cct2, Ptpa, Crat, Zcchc4, Ranbp3, Ssbp1, Mtg1, Peli1, Serbp1, Ogfod1, Nudt21, Rpl22, Psmd4, Nucleolin, Nol7, Uqcrb,
Ramacl, Pelp1, Snrpd1, Ckap2, Rpl36a, Spg7, Rbm19, Eif2b5, Supt5, Tcerg1, Prpsap2, Urgcp, Cops6, Sugp1, Mau2, Tsnaxip1, Ranbp10, Snrnp70, Rpl19, Sart1, Tmco1, Nufip1, Gpalpp1, Srsf6, Abl2,
Iws1, Cdk12, Mrfap1, Myl12a, Slc2a1, Map1lc3b, Abhd10, Drg1, Timm44, Styxl1, Mdh2, Usp53, Zfp868, Dhx15, Gm33989, Slc18a1, Psmb7, Atp6v1b2, Bclaf1, Poldip3, Psmb5, Eef1ece2, Eef1akmt4, Alg3, Crebzf,
BC005537, Rpl35, Ndufb1, Cpsf2, Top3b, Zfp866, Kpna2, Dnajc8, Atp5if1, Mapk1, Fbxo28, Rpl7, Paip2b, Gtf2b, Zc3hc1, Zfp433, Gm32687, Ndufc1, Rrp15, Mettl16, Mrps18a, Kif20a, Brd8, Mrpl1, Ptpn2,
Mrpl15, Sltm, Mrps28, Ndufs4, Rsrp1, Gtf3c5, Eif2s2, Heatr6, Slc72a1, Brk1, Rplp1, Copg1, Tatdn3, Nsl1, Atp5mc2, Dot1l, Rraga, Nvl, Vps52, Rps18, Micos10, Ipo7, Gosr1, Ermard, Ttc17,
Ddx39a, Rnf169, Srsf7, Wdr75, Isca1, Zfp638, Uspl1, Rbm39, Por, Rpl39, Hells, Mcl1, Sgf29, B230219D22Rik, Tax1bp3, Emc6, Lin9, Ddx1, Dctn4, Lmtk2, Acin1, 1700123O20Rik, Ube2v2, Luc7l, Ppil4,
Trir, Rps26, Snrpe, Hjurp, A730008H23Rik, Exosc8, Alg5, Rps12, Cdkal1, Rbm12, Cpne1, Rps27rt, Rab13, Ndufs3, Kbtbd4, Ndufc2, H3f3b, Rpl14, Kctd3, Exosc2, Eci1, Mysm1, Rps27l, Pprc1, Ccnb1,
Kif15, 1110059G10Rik, Rcc1l, Rbm8a, Zfp11, Srsf5, Ppie, Selenof, Oxa1l, Hs2st1, Gls, Eif3e, Nmd3, Aplp2, Hbs1l, Rps5, Psmd11, Rpain, Cdan1, Ndufa10, Hic2, Zc3h15, Zcchc3, 6820408C15Rik, Med4,
Sem1, Spc25, Rptor, Cep43, Txnl4a, Naa12, Spns1, Kif5b, Mtch2, Rhbdd3, Ewsr1, Dnaja1, Polr2a, Pcf11, Sec22b, Pdcd2l, Rpl28, Vma12, Poldip2, Zc3h10, Rpl41, Immt, Prdx1, Psma2, Mrpl32,
Prmt5, Csgalnact2, Xpc, Lsm3, Zfp869, Ints12, Gstcd, Raf1, Tsen15, Nsmce4a, Hsd17b12, Fmc1, Dhx30, Fam91a1, Ccnl1, Faf2, Abraxas2, Asxl2, Rpl3, Spdl1, Cd164, Denr, Tubb4b, Eed, Ywhaq,
Cox10, Sucla2, Mrps11, Mrpl46, Nup62, Il4i1b, Atf5, Wdr82, Eif3a, Serinc1, Gpatch3, Snu13, Ociad1, Vac14, Nanp, Cenpw, Uba2, Nubp1, Tma16, Alg1, Polr2m, Ndufa2, Ik, Pfdn4, Eif5,
Tmbim6, Abraxas1, Eif3f, Ptcd2, Mrps27, Zfp119b, E2f3, Wdr70, Tomm70a, Zfand5, Psmb6, Vcl, Cox7c, Nabp1, Atf4, Rab3gap1, Mkrn3, Als2, Rnf26, Atl2, Kctd5, Slbp, Ncaph2, Lmf2, Hexim2,
Terf1, Matr3, Zzz3, Gatb, Dnttip2, Uqcrc1, Trappc4, Rps25, Carhsp1, Xrra1, Spcs2, Pcna, Ddx59, Xrcc5, Rps16, Mad2l1, Jtb, Mphosph10, Mcee, Rfwd3, Slc25a3, Psph, Cct6a, Cyhr1, Dars1,
Mapk6, Mmadhc, Sap130, Serinc3, Wdr74, Bdp1, Zfp207, Srp72, Srp68, Raver1, Bcas2, Hmgxb4, Tex19.1, Ap1g1, Sf3b1, Tab1, Dynlt1b, Pcbp2, Anapc10, Abce1, Nob1, Gsta4, Alg8, Tm9sf4, Dcaf15,
Bub3, Tex30, Sumf1, Zkscan8, Rab7, Hnrnpf, Psmd7, Rbm17, Rapgef6, AU041133, Lman1, Slc25a26, Wdr5, Ensa, Drc8, Mrps30, Eif2s1, Atp6v1d, Cox7a2, Csde1, Pbrm1, Rad1, Brix1, Wdr48, Lrpap1,
Pcnp, Dnajc7, Csnk1a1, Opa1, Snrpf, Tmem11, Adprs, Lrrc47, Wdr36, Rps2, Kansl1, Caap1, Fam53c, Pibf1, Dis3, Eef1akmt2, Uri1, Rpn1, Stk11, Dynll1, Armc8, Etv5, Hddc2, Eef1a1, Uba6,
Kdm4d, Cwc15, Tasor, Srek1, Cwc22, Hmgb2, Zcchc10, Glrx3, Ccnl2, Mmaa, Tsr1, Sgsm2, Stxbp4, Cox11, Sgo1, Hsp90ab1, Sumo3, Tmem165, Clptm1, Zfp346, Armc5, Zfp696, Rpe, Pank4, Mrpl48,
Sirt1, Ddi2, Pfdn1, H2az1, Zfp959, Itch, Zfp119a, Slc35a3, Rbm34, Mtif2, Mbtps1, Lrch3, H2ax, H3c6, Rad23a, Uqcrq, Lcmt2, Mapda, Ube4b, Api5, Fancl, Champ1, Ubn2, Srp19, Psmd5,
Zmat2, Ddx5, Cep95, Srsf11, C1qbp, Ccnt2, Morc3, Kdm5a, Zfp106, Agfg1, Mob1a, Yae1d1, Vps33a, Rcc1, Pccb, Atp5po, Kif23, Tmx3, Bzw1, Lin7c, Tyw5, Maip1, Hspa4, Pfdn2, Nit1,
Ppan, Phb2, Emg1, Grb2, Psmb4, Rexo1, Saysd1, Rab22a, Rsl1d1, Fkbp3, Crk, Ythdc1, Tmem87b, Psmc6, Ier5l, Tsn, Kansl2, Phlda3, Mrpl39, Zbtb37, Brca2, Taf2, Eif4b, Psmd3, Amacr,
Rrn3, Dennd6a, Psmd12, Slc10a7, Rbmxl1, Gmnn, Utp20, Atp5mf, Lonp1, Catsperd, Cops3, Psip1, Usp14, Ddx18, Calm2, Adss, Cyc1, Eif2b3, Cct8, Snrpb2, Ahctf1, Eif4g1, Tyw3, Cryz, Ddx46,
Srsf3, Lipt2, Thoc1, Mcm6, Txn1, Gbe1, Ints7, Dtl, Arl8b, Bltp3b, Dido1, Smn1, Pnn, Eif3h, Eif3g, Tubd1, Rps6kb1, Chtop, 2510002D24Rik, Psmb1, Taf13, Calm1, Nipa2, Cep72, Orc4,
Mbd5, Zdhhc13, Trappc8, Klhl24, Ppp2r1b, Eif4a3, Trim24, Pak2, Eif4e, U2surp, Btbd10, Selenoh, Trp53inp1, Lemd3, Nrf1, Actn4, Mrpl44, Vwa8, Cstf3, Qrich1, Ubxn2b, Rbm25, Psmg3, Auh, Zranb2,
Lsm6, Tnrc6a, Tpr, Odr4, Sbno1, Nars1, Nup188, Mrpl21, Ighmbp2, Dolk, Atad2, Rlf, Abcb7, Arf1, Mrpl3, Prmt2ip, Kat6a, Dbr1, Tra2a, Mrps10, Ergic2, Rplp0, Exosc10, Timm17a, Usp37,
Cnot9, Psma3, Rpp30, Trim28, Depdc7, Fignl1, Ndufb8, Commd2, Ran, Farsa, Psmd8, Anapc5, Rpap1, Ccna2, Rnf19b, Dnajc13, Tfrc, Pcid2, Cul4a, Nup205, Eral1, Ankrd13c, Glce, Dhps, Edc4,
Luzp1, Xpo4, Mylip, Rbm15, Smim30, Serp1, Ercc6l2, Eif2a, Eif1, Ppp1r7, Pask, Khdc4, Samm50, Phkb, Itfg1, Rmi1, Hnrnpk, Arl15, Ddx55, Cox5a, Uqcc2, Glcci1, Gtf3c3, Snx18, Oser1,
9530068E07Rik, Ubr5, Fubp1, Dnajb4, Ube2z, Pcnt, Atp5mj, Prkaa1, Malsu1, Rft1, Canx, Ephb3, Ska3, Mrpl57, Ddx20, Dhx36, Srebf2, Chchd1, Prrc2c, Sap18b, Sap18, Wdr33, Ikzf5, Acadsb, Pggt1b,
Nubpl, Chchd2, Rpa2, Seh1l, Zfp655, Thoc3, Zfp105, Cfl1, Zc3h13, Ttc14, Pias1, Tmem68, Tgs1, Cyth2, Pcmtd1, Upf3a, Ppp4r3a, Rfesd, Tbrg4, Cul5, Ehmt1, Arhgap35, Rnf34, Uba3, Hspa9,
Sft2d3, Klf7, Hspe1, Hspd1, Mrpl12, Nelfb, Dohh, Rsbn1l, Nelfa, Slc15a4, Nucks1, Pkm, Ube2a, Sos1, Ppp1r10, Mrps18b, Ppp1r12b, Arhgap11a, Htatsf1, Naa25, Ulk1, Snx5, Mgme1, Rnf4, Smyd5,
Prpf19, Thrap3, Zfp619, Smim10l1, Wsb1, Ppp4r3b, Tas1r1, Nol9, Sumo2, Taf4b, Rbm5, Ier5, D030056L22Rik, Psma4, AY074887, Cmas, Ylpm1, Pcm1, Eif4g2, Taf15, Srsf2, Mfsd11, Srd5a1, Nsun2, Garem1,
Ccnyl1, Ambra1, Mrps14, Dmxl1, Sp1, Cops8, Pgam5, Psmc3, Zfp341, Fam222b, Tpgs1, Prdm2, Napepld, Zfp963, Eif4g3, Ctnna1, Timm23, Parg, Selenos, Mrpl27, Eme1, Atp5me, C330018D20Rik, Srrm1, Atg16l1,
Sfpq, Smdt1, H4c12, Atxn10, Tmem183a, Polr3b, Tpst1, Ufc1, Rpl30, Grpel2, Nop53, Lsm14a, Hnrnpa3, Mdm4, Sfi1, Mrps9, Esco1, Ywhag, Clk1, Wnk1, Smc3, Nol12, Slc5a6, Atraid, Nudt1
